BAD
Homo sapiens, Harmonizome dataset Pathway Commons Protein-Protein Interactions

BCL2-associated agonist of cell death. The protein encoded by this gene is a member of the BCL-2 family. BCL-2 family members are known to be regulators of programmed cell death. This protein positively regulates cell apoptosis by forming heterodimers with BCL-xL and BCL-2, and reversing their death repressor activity. Proapoptotic activity of this protein is regulated through its phosphorylation. Protein kinases AKT and MAP kinase, as well as protein phosphatase calcineurin were found to be involved in the regulation of this protein. Alternative splicing of this gene results in two transcript variants which encode the same isoform. [provided by RefSeq, Jul 2008] (NCBI Entrez Gene Database, 572)

Link: http://www.ncbi.nlm.nih.gov/gene/572
Set type: interacting protein
Association: protein-protein associations from low-throughput or high-throughput protein-protein interaction data
Measurement: association by data aggregation

Genes (228):
GARRE1, CAMKK1, HDAC7, SAMD4A, CEP170B, TBC1D1, MARK3, R3HDM2, CDKN1A, RASAL2, NAV1, SAMD4B, PIM1, STK3, PPP3R1, BNIP3L, PDZD11, MAP2K2, VPS33B, EXO1, DCAF7, PFKFB2, TP53BP2, SH3PXD2A, YWHAB,
PAK4, BCL2L2-PABPN1, PPFIBP1, GIGYF2, MAP3K2, YWHAH, VAMP8, PARP8, FOXO3, STEAP3, NELFA, TSC2, RTKN, PARD3, WASF1, PLEKHA5, BAX, CASP3, DMTN, PPFIA1, KLC4, SORBS1, RICTOR, MCL1, STAM,
HRK, YWHAE, EGF, CYFIP2, DENND1A, SLC25A6, CEP250, R3HDM1, NELFB, SHROOM2, BAIAP2, NCKIPSD, CSNK1A1, SFN, USP54, CDK18, RALGPS2, KIF1C, RAPGEF6, SHROOM3, TBC1D5, AKT2, CLASP1, CYCS, BCL2A1,
MAPK9, BRAF, MARK2, SMPD3, HNF4A, ARHGEF2, PAK1, TRIM32, PI4KB, NF1, SHKBP1, SH3RF1, MAP2K5, AKT3, GAPVD1, AIFM1, TANC2, CYLD, BCL2L10, KLC2, S100A10, RPS6KA1, HDAC5, CGN, MAPK3,
SUMO2, CCDC6, NADK, FAM53C, YWHAZ, CRTC1, EDC3, PRKD1, GRIP1, NCKAP1, CDC42EP1, TSC1, BCL2, NAF1, MAST3, BLTP3B, PIM2, AFDN, LARP1, IRS2, RAB11FIP1, REEP1, BCAR1, SORBS2, HGS,
TMBIM6, ARAF, PTPN13, AKT1, MARK1, PPM1H, REEP4, CDC25C, KIF5B, MAPK1, YWHAG, EWSR1, TBC1D22A, PHLDB2, YWHAQ, MAPK10, PRKCI, PPP2R5D, KLC1, PLEKHA7, DENND4C, SIPA1L3, GIGYF1, TTC28, DDX6,
KIF23, PPP3CC, IRS4, PRKACA, VCP, AMPD2, MAPK8, CREB3L3, SH3RF3, SRGAP2, RAF1, SNCA, MTMR12, CEP170, VIPAS39, MAP2K1, C1QBP, PRKCE, RPS6KA2, KEAP1, CDK16, KIF1B, DOCK11, PUM1, PIM3,
RPS6KA5, PPP1CA, PPP3CA, BCL2L1, CDK1, PTPN14, PRDX2, RASSF8, TRIP11, PAK5, LIMA1, SMPD1, KIAA0930, ZFP36L2, CRTC2, AGAP3, KLC3, RAB11FIP2, OSBPL3, TIAM1, MAST2, ABLIM1, CRTC3, RPS6KA3, EPB41L3,
HSPA8, CDK17, PKP2, RABEP1, TBC1D22B, PIK3C2A, ZCCHC8, LUZP1, DENND4A, MTREX, PRKCQ, AKT1S1, USP8, KIAA1671, WNK1, GRB2, SACK1B, TBC1D4, HDAC4, EIF4E2, CBL, LSR, KSR1, TPD52L1, SMPD2,
CLASP2, LMO7, BCL2L11
